# NPAS2 (neuronal PAS domain protein 2)

Organism: Homo sapiens
Source: RegNetwork

Targets (21):
BHLHE40, BHLHE41, BMAL1, CREBBP, CRY1, CRY2, CSNK1D, CSNK1E, EP300, HSP90AA1, KAT2B, NCOA3, NR1D1, PER1, PER2, PER3, RARA, RORA, RORB, RORC, RXRA
